Organism: Saccharomyces cerevisiae S288C
Source: Gene Ontology annotations
Aspect: biological process
Evidence codes: IEA electronic annotation

Genes annotated directly (1):
- SEC14 (phosphatidylinositol/phosphatidylcholine transfer protein SEC14): involved in, IEA

Complexes and other annotated entities (1):
- NEO1-DOP1-MON2 golgi transporter complex: involved in, IEA

Further genes annotated to more specific terms (17):
- AIM25 (Aim25p)
- ANY1 (Any1p)
- ATG9 (autophagy protein ATG9)
- CDC50 (aminophospholipid translocase regulatory protein CDC50)
- DNF1 (aminophospholipid-translocating P4-type ATPase DNF1)
- DNF2 (aminophospholipid-translocating P4-type ATPase DNF2)
- DNF3 (aminophospholipid-translocating P4-type ATPase DNF3)
- DRS2 (aminophospholipid-translocating P4-type ATPase DRS2)
- FPK1 (serine/threonine protein kinase FPK1)
- IST2 (Ist2p)
- KIN82 (putative serine/threonine protein kinase KIN82)
- LEM3 (Lem3p)
- NEO1 (aminophospholipid-translocating P4-type ATPase NEO1)
- POR1 (porin POR1)
- RFT1
- RSB1 (phospholipid-translocating ATPase RSB1)
- YNR048W (putative aminophospholipid translocase regulatory protein)

GO term: lipid translocation
The translocation, or flipping, of lipid molecules from one monolayer of a membrane bilayer to the opposite monolayer.
Identifier: GO:0034204
Synonyms: intramembrane lipid transfer
Parent terms: is a lipid transport; is a regulation of membrane lipid distribution
Child terms with annotated genes: glycolipid translocation (1); phospholipid translocation (16); sphingolipid translocation (2)
